Relations of Homo sapiens ZNF169 in curated interaction databases, through Pathway Commons

ZNF169 interacts with AGR2 (BioGRID) [PMID 30575818]; CABP5 (IntAct/BioGRID) [PMID 32296183]; CCNDBP1 (IntAct/BioGRID) [PMID 25416956]; CENPB (IntAct/BioGRID) [PMID 28514442, 33961781]; CEP70 (IntAct/BioGRID) [PMID 25416956]; CLTCL1 (IntAct/BioGRID) [PMID 28514442, 33961781]; GZF1 (BioGRID) [PMID 33961781]; HASPIN (IntAct/BioGRID) [PMID 28514442, 33961781]; HIC2 (IntAct/BioGRID) [PMID 28514442, 33961781]; HNRNPR (IntAct/BioGRID) [PMID 28514442]; KRTAP10-6 (IntAct/BioGRID) [PMID 32296183]; KRTAP10-7 (IntAct/BioGRID) [PMID 25416956]; LRP1B (IntAct/BioGRID) [PMID 28514442, 33961781]; LTBP4 (IntAct/BioGRID) [PMID 28514442, 33961781]; MRPS11 (IntAct/BioGRID) [PMID 28514442, 33961781]; MRPS33 (IntAct/BioGRID) [PMID 28514442, 33961781]; MRPS35 (IntAct/BioGRID) [PMID 28514442, 33961781]; MRPS9 (IntAct/BioGRID) [PMID 28514442, 33961781]; MTCL2 (IntAct/BioGRID) [PMID 28514442, 33961781]; NAT10 (IntAct/BioGRID) [PMID 28514442]; PATZ1 (IntAct/BioGRID) [PMID 28514442]; RBAK (IntAct/BioGRID) [PMID 28514442, 33961781]; RPL26L1 (IntAct/BioGRID) [PMID 28514442, 33961781]; RPS15 (IntAct/BioGRID) [PMID 28514442]; RPS3 (IntAct/BioGRID) [PMID 28514442].
ZNF169 interacts with SART3 (IntAct/BioGRID) [PMID 28514442, 33961781]; SORL1 (IntAct/BioGRID) [PMID 28514442, 33961781]; SOX2 (BioGRID) [PMID 34732716]; STAU2 (IntAct/BioGRID) [PMID 28514442]; STRBP (IntAct/BioGRID) [PMID 28514442]; SYNCRIP (IntAct/BioGRID) [PMID 28514442]; TPD52 (IntAct/BioGRID) [PMID 28514442]; TRIM26 (IntAct/BioGRID) [PMID 28514442, 33961781]; TRIM28 (BioGRID) [PMID 33961781]; TRIM41 (IntAct/BioGRID) [PMID 28514442]; TWNK (IntAct/BioGRID) [PMID 28514442, 33961781]; USP7 (BioGRID) [PMID 25925205]; ZBTB10 (IntAct/BioGRID) [PMID 28514442, 33961781]; ZBTB24 (IntAct/BioGRID) [PMID 28514442, 33961781]; ZFR (IntAct/BioGRID) [PMID 28514442, 33961781]; ZKSCAN8 (IntAct/BioGRID) [PMID 28514442, 33961781]; ZNF121 (IntAct/BioGRID) [PMID 28514442, 33961781]; ZNF184 (IntAct/BioGRID) [PMID 28514442]; ZNF316 (IntAct/BioGRID) [PMID 28514442, 33961781]; ZNF324 (IntAct/BioGRID) [PMID 28514442, 33961781]; ZNF445 (IntAct/BioGRID) [PMID 28514442, 33961781]; ZNF45 (IntAct/BioGRID) [PMID 28514442, 33961781]; ZNF629 (IntAct/BioGRID) [PMID 28514442, 33961781]; ZNF689 (IntAct/BioGRID) [PMID 28514442, 33961781]; ZNF865 (IntAct/BioGRID) [PMID 28514442, 33961781].
ZNF169 interacts with ZNF92 (IntAct/BioGRID) [PMID 28514442, 33961781]; ZSCAN25 (IntAct/BioGRID) [PMID 28514442, 33961781]; ZYG11A (IntAct/BioGRID) [PMID 28514442, 33961781].